# FOXD4L6 (forkhead box D4 like 6)

Organism: Homo sapiens
Source: ChEA3 tissue library, pancreas
Content: genes co-expressed with the factor in samples of this tissue

Co-expressed genes (300):
RECQL4, HOXC11, NEU4, AC254560.1, RIPOR3, ARHGEF39, NMUR2, ALPG, PELP1, RPS6P8, HMGB2P1, FOXD4, CHTF18, CCDC137, CNTROB, CLUH, SLC4A11, AP2A2, FSCN2, ANKRD13B, U2AF2, RBM19, CGAS, PUS1, PIF1,
BOP1, C1QTNF12, RP11-55J15.2, RP11-654E17.2, BMP4, SMIM45, CYB5R2, IGSF9B, MTND4LP1, SLFN13, TIMM50, CEP131, RANGAP1, TONSL, CEP72, CARD18, SUB1P4, ZNF787, ZNF696, BARX1, SLC35F2, PXN, RP11-19J3.5, PRR35, UGT1A9,
SCRIB, WDR62, SLC2A6, UGT1A8, EIF3B, SPNS3, SCX, NTSR1, SARS2, BRD9, LRWD1, SLC25A22, VAX1, HOXC13, PRSS29P, MYBBP1A, HOXC6, AGFG2, PAX2, GAL3ST2, TBX1, NPIPB11, GFY, RP11-552F3.12, HMX2,
ATAD3B, LRRC45, ATP8B3, DDX43, RNF151, PYCR1, POLE, OVOL3, CCDC78, C16orf90, PTDSS2, SUPT5H, DNAAF3, TMEM278, RP11-126O22.1, RCCD1, GRHPR, RP1-302G2.5, THEM6, MCIDAS, FANCA, DHX37, HHIPL2, SHH, ATP5MC1P4,
ISOC2, SRRT, PGAM5, ACP7, LRFN1, UBE2S, MAP3K10, SLC25A10, RACGAP1, PAF1, PMS2CL, ABCD1, HOXC10, ZIC2, MRGBP, DDIAS, AKT2, HOXB3, SNRPCP19, SATB2, NOC2L, ANAPC7, DDX54, FASTKD4, CDCA5,
CHRNA10, GCN1, TCF3P1, HOXB5, CORO6, SLC52A3, AP5Z1, HOXC12, RPS16, FBL, CARS1, DNAAF5, DLX2, MCM4, SLC52A2, RP11-485B17.5, KCNJ5-AS1, HOXB6, PLK1, TMEM120B, CDAN1, LA16C-60H5.7, RP11-496I2.5, BRME1, TROAP,
KIF4A, TRIM65, EIF4HP2, CIMAP1D, TYSND1, RP11-927P21.7, HAPLN2, ESX1, DNAJA3, GRIN2D, GTSE1, CEND1, ZMYND19, TOMM40, EPHA2, TRIM6, DRAP1, C11orf68, CLCN2, OSR2, MICB, KIF18B, SMC4, TIMM44, FOXO1B,
RUSC1, SPAG5, MAP3K14, HOXB7, HJURP, TCOF1, PSMC4, PIDD1, SLC16A5, RP11-622C24.1, KIF23, KREMEN2, SLC6A20, MCM7, WDR55, MCOLN2, CEP55, AC004840.8, INTS1, HRH1, MEPCE, MUS81, MELK, NXN, TBX15,
RNF215, GRIN1, NFATC2IP, NFKBIB, GEN1, SNX8, SLC9A2, PHLDA2, RTEL1, BAIAP2, AC108032.1, HMX3, MYO1C, RPL36AP29, FAM43A, BAHCC1, SNX18P23, HERC4, PPFIA1, CYBA, AGAP7P, E2F1, TPX2, DAZAP1, RRS1,
MED29, ARHGAP11A, NGEF, FBXL6, IL31RA, GATD1, NFKB2, CCHCR1, OOEP, FHL2, POLG, RRP12, AVPR2, NECAB3, RPUSD1, FBXO27, RXFP4, FOXK2, DMBT1, PKN3, IRAK1, LMNA, BRAT1, UGT1A7, GET4,
CIP2A, LEMD2, RBM14, PKMYT1, NCLN, MGAT5B, THOP1, PPRC1, MSTO1, SLC35E4, HAGHL, RP3-525L6.2, RP11-84A14.6, GAS2L1, ANKS6, ATAD2, ALPP, ZIC5, SGO2, FANCI, DLL3, PHRF1, RP11-320L11.2, ADAMTSL5, SNX18P7,
DPP3, GAREM2, RBBP8NL, RP11-686D22.3, TAOK2, KCNH4, ATRIP, SLFNL1, FAM86C1P, RUMY2, SPATA3, RYR1, DDX11, ATF5, H2BC16P, APC2, GRK1, ZNF707, SLC4A2, TBC1D3C, FAAP100, MRPS12, ESPL1, TRIM28, KLF16
